# positive regulation of cell adhesion mediated by integrin

Organism: Xenopus tropicalis
Source: Gene Ontology annotations
Aspect: biological process
Evidence codes: IBA biological aspect of ancestor

Any process that activates or increases the frequency, rate, or extent of cell adhesion mediated by integrin.

Genes annotated directly (1):
- syk (spleen tyrosine kinase): involved in, IBA

Further genes annotated to more specific terms (1):
podxl

Identifier: GO:0033630
Synonyms: positive regulation of cell adhesion mediated by integrin complex
Parent terms: is a regulation of cell adhesion mediated by integrin; is a positive regulation of cell adhesion
Regulates: positively regulates cell adhesion mediated by integrin
Child terms with annotated genes: positive regulation of cell-cell adhesion mediated by integrin (1)
